condensed chromosome, centromeric region
Sus scrofa, Gene Ontology annotations

The region of a condensed chromosome that includes the centromere and associated proteins, including the kinetochore. In monocentric chromosomes, this region corresponds to a single area of the chromosome, whereas in holocentric chromosomes, it is evenly distributed along the chromosome.

Identifier: GO:0000779
Synonyms: condensed chromosome, centric region
Parent terms: is a chromosome, centromeric region; part of condensed chromosome
Child terms with annotated genes: kinetochore (116)
Aspect: cellular component
Evidence codes: IBA biological aspect of ancestor; IEA electronic annotation

Genes annotated directly (3):
- NCAPD2 (non-SMC condensin I complex subunit D2): is active in, IBA
- SYCP2L (synaptonemal complex protein 2 like): is active in, IBA | located in, IEA
- SYCP2 (synaptonemal complex protein 2): is active in, IBA

Genes annotated directly: located in, IEA (11):
ATRX CENPA CENPB CENPC CENPE KMT5C NCAPD3 PLK1 REC8 SGO1 SS18L1

Further genes annotated to more specific terms (109):
PSEN1, CHMP5, NSL1, KIF18A, PRP4K, F2Z5K9, CENPN, CENPI, PMF1, HSF1, PLK3, TP53BP1, CENPL, ZW10, BIRC5, PSEN2, MTBP, CLASP1, CENPT, GTF2B, INCENP, AURKB, MEIKIN, CDC20, KNSTRN,
DCTN1, CENPW, A0A287BKF7, SGO2, DSN1, AURKA, SKA2, NDC80, SPDL1, CHMP1A, NUF2, DYNC1LI2, A0A4X1U928, BUB1, CENPP, TRAPPC12, PPP1R12A, A0A287B5T7, PAFAH1B1, NEK2, ZNF276, CKAP5, BUB1B, MAD2L1, CENPU,
XPO1, NUP37, MEAF6, NUP133, RASSF2, DYNC1I1, CHMP2B, SIN3A, H3-3A, ZWILCH, ORC2, CENPF, RANGAP1, APC, BUB3, SMC1A, CEP192, CENPV, MIS12, CENPK, A0A287AFW9, SKA3, PLK5, CENPO, CENPH,
SPAG5, KAT2B, CENPQ, NUP98, SPC25, SUGT1, PHF2, MAD1L1, FIRRM, WAPL, ZNF207, FBXO28, KIF2C, DYNC1LI1, LRWD1, NUP107, LOC102165761, TEX14, CENPS, ZWINT, HJURP, SKA1, A0A8W4FM65, PRODH2, A0A8W4FKF4,
CENPM, KAT5, CHMP2A, CDT1, AHCTF1, ANAPC16, CHMP6, SPC24, CHMP4A
